Organism: Homo sapiens
Source: ChEA3 tissue library, osteoblast
Content: genes co-expressed with the factor in samples of this tissue

Co-expressed genes (300):
HIPK3, TTC34, ZBTB20, TCP11L2, ATM, ADGB, ANKRD36, ANKRD36C, KANSL1L, VPS13C, TIGD1, FMO5, AP000769.1, TBL1XR1, SHOC1, CPLANE1, ZNF490, BAZ2B, BLTP1, AC000367.1, KIAA0825, DENND4C, RP11-484L7.2, TNRC6B, CREBRF,
POU5F2, GCSAML, DST, PTEN, TULP4, ANKRD44, RIMKLBP2, HERC1, ZBED6, RP11-453N18.1, DNAH7, ZNF652, KLHL24, ZNF442, LRIG2, FBXL4, HLA-DPB2, VNN3P, ATL3, BRWD1, TRPM7, RC3H1, ZNF717, DYRK1A, SHPRH,
BICC1, VPS13D, AP3B2, OMG, RBMS3, SMG1P3, FBXW7, MAGI2, ACAP2, RP11-317B17.4, HSPD1P11, ICA1L, SPATA31G1, RPS4XP5, SMG1P1, CYP46A1, TRIM17, NXNL2, SPG11, TOR1AIP2, DIP2C-AS1, ANKRD36B, SFT2D2, RP11-393I2.2, DMXL1,
TRPS1, GDAP2, IL7, LRBA, MARK2P8, TMEM14EP, GGNBP1, RP11-176H8.1, DPYSL2, KCNJ13, BIRC6, RPS3AP42, TRAPPC2P2, AP000857.2, NFU1P2, CHCHD4P5, OR3D1P, RPS26P5, SLC25A47P1, AC083875.2, ZNF780B, RP11-170N16.2, TAS2R30, AC004945.1, EIF4E2P1,
ZNF91, UHRF2P1, RSU1P3, DSE, RP1-27C22.1, RP11-277I20.2, AL358113.1, DELEC1, AC093084.1, DYNC2H1, CTB-20D2.1, H2AC4, MTRNR2L10, MTRNR2L13, CTD-2008O4.1, TOGARAM1, STON2, MBD5, ANKRD20A19P, AC005086.3, FMO3, RP11-673D15.7, RP11-21M7.2, HSBP1P1, ZNF264,
H1-5, SLCO4C1, H4C4, RP11-81B10.2, POFUT3, MAPK9, RP11-124L9.1, AC092881.1, PIAS2, RP11-2J18.1, RP11-430H12.2, APOBEC4, SNX13, ZBTB37, RP11-5N19.3, H2AC21, PRR13P1, INSR, CCDC171, RPL21P23, RP11-211A18.1, INPP5B, SLC1A6, RAB37, RIMBP3C,
OFD1P17, B3GAT1, LHFPL5, ELOBP4, NBAS, RP4-777G9.1, RPL36AP48, ZNF141, PRDX2P3, PLCG2, RP11-3K24.3, ZNF805, USH2A, HLA-Z, RP11-320P11.1, B4GALNT2, CSPG4P11, TECRL, RP11-410C4.2, ZNF460, SNRPGP18, AC069063.2, FAM133CP, TRAPPC3L, TBC1D32,
ANAPC10P1, KMT2C, RP11-157K17.5, CTB-159G17.4, DSEL, RP11-19G24.2, PHB1P2, AC016549.1, RP11-1023L17.1, GPR137C, ARHGAP12, RP11-272L13.4, RP11-532F6.2, MTRNR2L12, FRRS1, MTRNR2L1, H2BC13, RTL1, TNPO1P1, RP11-454F8.2, H2BC10, KLHL11, KCND2, RP11-613M10.8, RB1CC1,
ILF2P1, RP11-201O14.1, RNF169, RP11-252A24.2, GNG10P1, RPS16P5, KIF27, KCTD18, PGBD2, RP11-9J18.1, OR7E2P, RP11-182I10.2, DDHD1, RP11-475D10.5, GPR22, OR12D3, ATP8A2P2, RP11-180I4.1, PSMD10P1, RP1-102G20.4, PARGP1, RALGAPA1P1, TAS2R9, RP11-162A12.3, PPP1R17,
CSPG4P10, RP11-1J11.1, CEP295NL, FBXL20, SLC30A7, SNX2P2, RP11-603K19.1, RP11-768G7.1, BMS1P22, RP11-424M22.1, RP11-687F6.4, RP11-144O23.22, HAPSTR1, RP1-37M3.8, DUTP7, RP1-34B20.21, RPL18P10, RP11-795J1.2, RP11-646I6.3, HECA, MLH3, RP5-979D14.1, RPS20P20, H4C5, KATNBL1P2,
DDX3P2, PPEF2, EYA1, ZNF451, CATSPERT, AC004076.9, OR7E13P, TAS2R64P, CLEC4E, PRDM5, PSAPL1, RP11-329J18.4, MTRNR2L8, BLID, RP11-322D14.1, RP4-728D4.3, NIP7P3, PCDHGB8P, RP11-420B22.2, ERBIN, CTC-527H23.1, FAM204CP, SLC24A2, AGO3, BMS1P7,
H1-4, SBF2, MTCYBP32, TVP23CP1, DDX18P5, RP11-648L3.1, LONRF2P1, UTRN, CACUL1, ZNF557, AC096921.2, PHC3, RLIMP1, DYNAP, DAOA, H2AC15, FABP2, B3GALNT1P1, H2BC3, KRT18P12, AMFR, CTBP2P8, RAB5CP1, SERPINA10, AP000925.2

Transcription factor: ZNF808 (zinc finger protein 808)
